HEATR6 (Homo sapiens): relations recorded in MSigDB transcription factor motif sets

HEATR6 has its expression controlled by ELK1; ETV7.